Organism: Homo sapiens
Source: ChEA3 tissue library, retina
Content: genes co-expressed with the factor in samples of this tissue

Co-expressed genes (300):
WDR48, TSTD2, ZSCAN9, H3-3A, MEX3A, TRIM24, MAPK8, ZNF512, ZNF84, KIAA0408, USPL1, ZSCAN26, ZKSCAN7, ZBTB26, WDR19, CCNT2, CLK1, RBM4B, KLHL7, FNBP1L, TMTC4, MTERF2, C2CD5, HNRNPDL, DMTF1,
KMT5B, ZBTB5, RNF38, CCDC112, ZNF140, PTMA, VANGL2, DNALI1, ZNF300, SOX2, ZNF322, SF3B1, MEAF6, VASH2, TTC14, RBM8A, SMARCAD1, DACH1, TMEM169, EIF4A2, STMN1, STOX2, PNISR, RNF144A, PTPRO,
DTX4, PURG, CASD1, ZFP62, GTF2IP1, SENP7, TNKS, GSTA4, LRRN3, KIDINS220, DCTN4, RBPJ, CCNA1, SESTD1, CEP15, SLC25A36, TIA1, C9orf72, PPIEL, MSANTD3-TMEFF1, SETDB1, PDE7A, AASDHPPT, LZTFL1, ZBED5,
CXCR4, CCDC14, ZNF117, HNRNPK, GTF2IP4, ARGLU1, ZNF3, NREP, PCDHB15, PCGF3, SUPT20H, ZNF189, ANAPC4, ZBTB39, TRMT13, NPR2, TFDP2, ANKRD49, MLLT10, MAP3K7, SVBP, SLC16A9, YTHDC1, NAALAD2, RPS3A,
YAE1, RBM5, C14orf39, TRIM71, ZNF711, PHF10, CRACD, ZNF662, ZNF10, ZIC2, NBPF12, NSD3, IQCB1, ZNF251, NR2C1, CNOT6, EPM2AIP1, ING3, SPIN1, PHC1, CGGBP1, ADGRL2, MBTD1, MTF2, XPR1,
AIF1L, RPL22, ATAT1, ZNF664, SORCS1, EPC2, RIMS3, ZSWIM5, MARCKSL1, ZC2HC1A, TOX, ZIC3, GRIP1, RSRC2, NWD2, MATR3, PAX6, TMEM218, GPM6A, ZIC5, ZNF502, NEK3, HNRNPA1, CUX2, TMTC2,
UBXN7, ZNF248, CELF2, FGFBP3, TRIM45, EFS, SPAST, UBTD2, SECISBP2, SRSF5, KLHL23, NES, RPL7, SLC7A3, CNR1, CXXC4, JAKMIP2, SMARCA5, ADGRA3, SUPT7L, FAM76B, NR2E1, ELMOD2, TMEM178A, MAB21L1,
NUDT11, NAA16, ARK2C, ING4, GRIA2, SLC25A27, FUBP1, TADA1, EFCAB7, RP3-403A15.5, SLC4A8, PTPRD, PRPF39, CLDND1, FOXN4, KIF5C, GOLGA6L9, ARL5B, KDM3A, METTL3, RCBTB2, POGZ, ERV3-1, DHX9, CD200,
RBBP4, CYP2R1, HDAC2, CCT6A3P, UHRF2, TOP2B, RP4-635E18.9, NSUN6, UBXN2B, TMEM121B, CYP2C8, RP11-616K6.1, LYSMD1, HMGB1, PBRM1, ATL1, REV1, SNAPC3, AADAT, MACROH2A2, BTF3L4, RBM17, U2SURP, ZNF197, MED28,
CREBZF, WDCP, NHLRC3, E2F5, HNRNPH1, MARCHF8, FAM117B, CIB4, ANKRD10, C2orf68, LUC7L3, MARCHF6, KCNMB4, TAF11, FAM184A, HNRNPA3, LSM11, BHLHE22, UBE2E3, YPEL1, DCAF12, SFPQ, LRRTM2, CCDC34, TMSB15A,
CREB1, ZFTA, PBX2, ZNF781, EPC1, DYNC1I2, MED4, HNRNPA1L2, AGAP4, RNPC3, PRP4K, DCLK1, BACH2, ZNF738, BEND5, ZMAT1, PLEKHA8, BCL7A, CCDC39, CBLB, CHD4, SATB1, EIF4G2, CDH20, PLPPR1,
SRSF11, ZBTB10, TRA2A, RNF146, PKIA, OGA, MSL2, RAB2B, REEP1, DHX36, TARDBP, MYB, GTF2I, ZNF195, RTL5, ULK2, SRSF3, HSF2, GLCCI1, RCOR3, RP4-665N4.4, MED23, OSGEPL1, NKTR, NCAM1

Transcription factor: ZNF22 (zinc finger protein 22)
